# adrenal adenoma

Organism: Homo sapiens
Source: Harmonizome dataset DISEASES Text-mining Gene-Disease Association Evidence Scores
Set type: disease
Association: gene-disease associations from automated text-mining of biomedical literature
Measurement: association by text-mining

An endocrine organ benign neoplasm that is a benign tumor of the glandular type (adenoma) in the adrenal gland. (Human Disease Ontology, DOID_656)

Genes (106):
- REN (renin)
- POMC (proopiomelanocortin)
- CYP11B2 (cytochrome P450 family 11 subfamily B member 2)
- NR3C2 (nuclear receptor subfamily 3 group C member 2)
- KCNJ5 (potassium inwardly rectifying channel subfamily J member 5)
- CYP11B1 (cytochrome P450 family 11 subfamily B member 1)
- ATP2B3 (ATPase plasma membrane Ca2+ transporting 3)
- ATP1A4 (ATPase Na+/K+ transporting subunit alpha 4)
- CACNA1D (calcium voltage-gated channel subunit alpha1 D)
- NPPA (natriuretic peptide A)
- HSD3B1 (hydroxy-delta-5-steroid dehydrogenase, 3 beta- and steroid delta-isomerase 1)
- ATP1A1 (ATPase Na+/K+ transporting subunit alpha 1)
- CRH (corticotropin releasing hormone)
- SULT2A1 (sulfotransferase family 2A member 1)
- KCNK9 (potassium two pore domain channel subfamily K member 9)
- CYP21A2 (cytochrome P450 family 21 subfamily A member 2)
- MEN1 (menin 1)
- ACE (angiotensin I converting enzyme)
- MC2R (melanocortin 2 receptor)
- HSD11B2 (hydroxysteroid 11-beta dehydrogenase 2)
- ZFP37 (ZFP37 zinc finger protein)
- ASPH (aspartate beta-hydroxylase)
- PRKAR1B (protein kinase cAMP-dependent type I regulatory subunit beta)
- GIPR (gastric inhibitory polypeptide receptor)
- IRX2-DT (IRX2 divergent transcript)
- PRSS8 (serine protease 8)
- NDUFA8 (NADH:ubiquinone oxidoreductase subunit A8)
- CYP2B6 (cytochrome P450 family 2 subfamily B member 6)
- INS (insulin)
- HSD3B2 (hydroxy-delta-5-steroid dehydrogenase, 3 beta- and steroid delta-isomerase 2)
- KCNK3 (potassium two pore domain channel subfamily K member 3)
- PSMG4 (proteasome assembly chaperone 4)
- NR5A1 (nuclear receptor subfamily 5 group A member 1)
- GIP (gastric inhibitory polypeptide)
- PRKAR1A (protein kinase cAMP-dependent type I regulatory subunit alpha)
- TRH (thyrotropin releasing hormone)
- DNAH8 (dynein axonemal heavy chain 8)
- CYTL1 (cytokine like 1)
- NAGS (N-acetylglutamate synthase)
- ADM (adrenomedullin)
- ARHGAP9 (Rho GTPase activating protein 9)
- PTH (parathyroid hormone)
- NR3C1 (nuclear receptor subfamily 3 group C member 1)
- CAMK1 (calcium/calmodulin dependent protein kinase I)
- NR4A2 (nuclear receptor subfamily 4 group A member 2)
- GADD45GIP1 (GADD45G interacting protein 1)
- AMY2A (amylase alpha 2A)
- AGTR1 (angiotensin II receptor type 1)
- HTR4 (5-hydroxytryptamine receptor 4)
- GHRH (growth hormone releasing hormone)
- STAR (steroidogenic acute regulatory protein)
- HLA-DMA (major histocompatibility complex, class II, DM alpha)
- SLC24A3 (solute carrier family 24 member 3)
- CHGA (chromogranin A)
- KCNK5 (potassium two pore domain channel subfamily K member 5)
- AGT (angiotensinogen)
- KCNK1 (potassium two pore domain channel subfamily K member 1)
- NR0B1 (nuclear receptor subfamily 0 group B member 1)
- FDX1 (ferredoxin 1)
- KNG1 (kininogen 1)
- KIN (Kin17 DNA and RNA binding protein)
- PBK (PDZ binding kinase)
- CYP11A1 (cytochrome P450 family 11 subfamily A member 1)
- AVP (arginine vasopressin)
- ALB (albumin)
- KLHL3 (kelch like family member 3)
- HSD11B1 (hydroxysteroid 11-beta dehydrogenase 1)
- CAMK1D (calcium/calmodulin dependent protein kinase ID)
- CRIPTO (cripto, EGF-CFC family member)
- CLCNKB (chloride voltage-gated channel Kb)
- ATP6AP2 (ATPase H+ transporting accessory protein 2)
- AKR1C3 (aldo-keto reductase family 1 member C3)
- TRHR (thyrotropin releasing hormone receptor)
- UNK (unk zinc finger)
- PDE9A (phosphodiesterase 9A)
- SMUG1 (single-strand-selective monofunctional uracil-DNA glycosylase 1)
- ARR3 (arrestin 3)
- KCNMA1 (potassium calcium-activated channel subfamily M alpha 1)
- EDN1 (endothelin 1)
- PRL (prolactin)
- TENM1 (teneurin transmembrane protein 1)
- CYP17A1 (cytochrome P450 family 17 subfamily A member 1)
- GNRHR (gonadotropin releasing hormone receptor)
- INSR (insulin receptor)
- ADCY2 (adenylate cyclase 2)
- UTS2 (urotensin 2)
- LRP1B (LDL receptor related protein 1B)
- GNRH1 (gonadotropin releasing hormone 1)
- LEP (leptin)
- CA1 (carbonic anhydrase 1)
- CACNA1H (calcium voltage-gated channel subunit alpha1 H)
- HAND2 (heart and neural crest derivatives expressed 2)
- CALM3 (calmodulin 3)
- CALM2 (calmodulin 2)
- KDM5C (lysine demethylase 5C)
- SAMD11 (sterile alpha motif domain containing 11)
- CALM1 (calmodulin 1)
- MGAM (maltase-glucoamylase)
- KCNJ3 (potassium inwardly rectifying channel subfamily J member 3)
- P4HTM (prolyl 4-hydroxylase, transmembrane)
- AGTR2 (angiotensin II receptor type 2)
- UTS2R (urotensin 2 receptor)
- RNASEH2A (ribonuclease H2 subunit A)
- PIK3C2A (phosphatidylinositol-4-phosphate 3-kinase catalytic subunit type 2 alpha)
- ALDOB (aldolase, fructose-bisphosphate B)
- CYBA (cytochrome b-245 alpha chain)
